regulation of phosphatidylinositol 3-kinase/protein kinase B signal transduction
Rattus norvegicus, Gene Ontology annotations

Any process that modulates the frequency, rate or extent of phosphatidylinositol 3-kinase/protein kinase B signal transduction.

Identifier: GO:0051896
Synonyms: regulation of phosphatidylinositol 3-kinase signaling/protein kinase B signal transduction; regulation of PI3K-PKB/Akt pathway; regulation of PI3K/Akt signal transduction; regulation of PI3K/PKB signal transduction
Parent terms: is a regulation of intracellular signal transduction
Regulates: regulates phosphatidylinositol 3-kinase/protein kinase B signal transduction
Child terms with annotated genes: positive regulation of phosphatidylinositol 3-kinase/protein kinase B signal transduction (224); negative regulation of phosphatidylinositol 3-kinase/protein kinase B signal transduction (85)
Aspect: biological process
Evidence codes: IBA biological aspect of ancestor; IDA direct assay; IEA electronic annotation; ISO sequence orthology

Genes annotated directly (11):
- Ceacam1 (CEA cell adhesion molecule 1): involved in, IDA PMID:11694516
- Cep55 (centrosomal protein 55): involved in, IEA
- Inpp4a (inositol polyphosphate-4-phosphatase type I A): involved in, IBA
- Inpp4b (inositol polyphosphate-4-phosphatase type II B): acts upstream of or within, ISO | involved in, IBA
- Mtor (mechanistic target of rapamycin kinase): acts upstream of or within, ISO | involved in, IEA; ISO
- Ppp1r16b (protein phosphatase 1, regulatory subunit 16B): involved in, IBA; IEA; ISO
- Pten (phosphatase and tensin homolog): involved in, IBA
- Ptpn13 (protein tyrosine phosphatase, non-receptor type 13): involved in, IBA; IEA; ISO
- Sesn1 (sestrin 1): acts upstream of or within, ISO | involved in, IEA
- Sesn2 (sestrin 2): involved in, IEA
- Sesn3 (sestrin 3): acts upstream of or within, ISO | involved in, IEA

Genes annotated directly: involved in, IEA; ISO (4):
- Fbxl2 (F-box and leucine-rich repeat protein 2)
- Rras (RAS related)
- Rcn3 (reticulocalbin 3)
- Rictor (RPTOR independent companion of MTOR, complex 2)

Genes annotated directly: acts upstream of or within, ISO (7):
- Cav3 (caveolin 3)
- Hdac2 (histone deacetylase 2)
- Hmga1 (high mobility group AT-hook 1)
- Lime1 (Lck interacting transmembrane adaptor 1)
- Rasgrp1 (RAS guanyl releasing protein 1)
- Rnf41 (ring finger protein 41)
- Stk11 (serine/threonine kinase 11)

Genes annotated directly: involved in, ISO (4):
- Ntrk2 (neurotrophic receptor tyrosine kinase 2)
- Dipk2a (divergent protein kinase domain 2A)
- Pde3b (phosphodiesterase 3B)
- Rapgef3 (Rap guanine nucleotide exchange factor 3)

Further genes annotated to more specific terms (297):
Adam8, Adora1, Adora3, Adra2a, Adra2b, Adra2c, Adtrp, Agap2, Agt, Aim2, Akr1c2, Akr1c3, Akt1, Ambra1, Angpt1, Arfgef1, Arrb2, Axl, Bag4, Bank1, Btbd10, Btn2a2, C1qbp, C1qtnf1, C1qtnf12,
C1qtnf3, Calcr, Cass4, Cat, Cavin3, Cbl, Ccdc88a, Ccl19, Ccl21, Ccl3, Ccl5, Ccr7, Cd19, Cd28, Cdc42, Cdkn2a, Chi3l1, Cib1, Cntf, Cntnap2, Cpne1, Cryba1, Csf1r, Csf2, Csf3,
Cx3cl1, Cx3cr1, Cxcl12, Dab2ip, Dag1, Dcn, Ddit3, Ddr1, Ddr2, Dlg1, Drd2, Drd3, Egf, Egfr, Eng, Epha7, Epha8, Erbb2, Erbb4, Erfe, Extl3, F2, F2r, F2rl1, Fam110c,
Fer, Fermt2, Fgf2, Fgfr1, Fgfr3, Fgr, Fkbp5, Flcn, Flt1, Fn1, Fpr2, Fshr, Fyn, Gas6, Gata3, Gcnt2, Gdf15, Gdnf, Gfral, Gh1, Gper1, Gpx1, Grm2, Hax1, Hbegf,
Hcls1, Hcst, Hgf, Hnf1a, Hpse, Hyal2, Iapp, Igf1, Igf1r, Igf2, Igfbp5, Il18, Il1b, Il1r1, Il6, Ilk, Inpp5e, Inpp5k, Ins2, Insr, Irs1, Irs2, Irs4, Itgb1, Itgb1bp1,
Itsn1, Jak2, Kdr, Klf4, Lama1, Lep, Lin28a, Lingo1, Lmbrd1, Lox, Ltk, Magi2, Maz, Meis3, Mertk, Mfhas1, Mir126b, Mir138-1, Mir138-2, Mir143, Mir144, Mir145, Mir146a, Mir199a2, Mir205,
Mir206, Mir20a, Mir21, Mir214, Mir29a, Mir29b-3, Mir29b1, Mir29b2, Mir423, Mir449a, Mir494, Mir675, Mirlet7f-1, Mirlet7f-1os, Mirlet7f2, Mmp3, Mst1r, Mstn, Mtdh, Mtm1, Mul1, Mup4l1, Mydgf, Myoc, Myorg,
Ncor1, Ndp, Nedd4, Ngf, Ngfr, Nherf1, Nherf2, Nkx3-1, Nlrc3, Nop53, Nox4, Nrg1, Nrxn1, Ntf3, Ntrk1, Ntrk3, Nts, Obscn, Osbpl8, Osm, Otud3, P2rx4, P2ry12, Park7, Pdcd6,
Pdgfa, Pdgfb, Pdgfc, Pdgfd, Pdgfrb, Pdpk1, Pecam1, Phb1, Phlda3, Phlpp1, Pik3ap1, Pik3ca, Pik3cb, Pik3cg, Pik3ip1, Pik3r5, Pink1, Pip5kl1, Pld2, Plekha1, Plk3, Plxnb1, Pou5f1, Ppara, Ppard,
Ppp2ca, Ppp2r1a, Prkca, Prkd1, Pros1, Prr5, Prr5l, Ptk2, Ptk2b, Ptpn1, Ptpn11, Ptpn6, Ptprj, Rac1, Rack1, Ramp3, Rasd2, Reln, Ret, Rgl2, RT1-M3-1, Rtn4, Rubcn, Sco1, Selp,
Sema3e, Sema4d, Sema5a, Serpina12, Serpine2, Sfrp5, Sh2b3, Sirt1, Sirt7, Slc9d1, Smpd3, Specc1l, Spry2, Src, Stambp, Stk3, Stox1, Tcf7l2, Tek, Tgfb1, Tgfb2, Tgfbr1, Thbs1, Them4, Thpol1,
Tmem100, Tnf, Tnfsf11, Tpbg, Trem2, Tsc2, Tspyl5, Twist1, Txn1, Tyro3, Ube3a, Unc5b, Usp49, Vav1, Vav2, Vav3, Vegfa, Vegfb, Wdr91, Wnt16, Wnt5a, Xbp1
